Organism: Mus musculus
Source: miEAA, miRWalk Pathways mature

microRNAs (2):
mmu-miR-30e-5p mmu-miR-9-5p

microRNA set: mmu00460 Cyanoamino acid metabolism
